Disease: hearing loss, X-linked 4
Species: Homo sapiens
Database: GenCC gene-disease validity submissions
Identifier: MONDO:0010238

Genes (1):
- SMPX (small muscle protein X-linked): strong (x-linked, Labcorp Genetics (formerly Invitae)) PMID:304500 PMID:11381084; strong (x-linked, PanelApp Australia) PMID:21549336 PMID:21549342
